Organism: Homo sapiens
Source: Harmonizome dataset PFOCR Pathway Figure Associations 2023
Set type: pathway

Genes (7):
- CD19 (CD19 molecule)
- IL7R (interleukin 7 receptor)
- PREB (prolactin regulatory element binding)
- EBF1 (EBF transcription factor 1)
- JAK1 (Janus kinase 1)
- JAK2 (Janus kinase 2)
- PAX5 (paired box 5)

Gene set: PMC3200079__F3
Homeostatic and leukemic expression of receptors, signaling proteins, and transcription factors along the B cell pathway (Pathway Figure Optical Character Recognition, )
Study: PMC3200079
Link: https://pfocr.wikipathways.org/figures/PMC3200079__F3.html
